# histone H3K deacetylase activity

Organism: Mus musculus
Source: Gene Ontology annotations
Aspect: molecular function
Evidence codes: IEA electronic annotation; ISO sequence orthology

Removal of an acetyl group from a lysine residue in a histone H3.

Genes annotated directly (1):
- Sirt1 (sirtuin 1): enables, IEA; ISO

Further genes annotated to more specific terms (4):
- Sirt7 (sirtuin 7)
- Hdac9 (histone deacetylase 9)
- Sirt3 (sirtuin 3)
- Sirt6 (sirtuin 6)

Identifier: GO:0141050
Parent terms: is a histone deacetylase activity
Child terms with annotated genes: histone H3K14 deacetylase activity, hydrolytic mechanism (1); histone H3K14 deacetylase activity, NAD-dependent (2); histone H3K9 deacetylase activity, hydrolytic mechanism (2); histone H3K9 deacetylase activity, NAD-dependent (2); histone H3K18 deacetylase activity, NAD-dependent (2); histone H3K56 deacetylase activity, NAD-dependent (1)
